Organism: Homo sapiens
Source: miEAA, miRPathDB GO Biological process mature

microRNAs (10):
hsa-miR-5188, hsa-miR-448, hsa-miR-146a-5p, hsa-miR-31-5p, hsa-miR-320c, hsa-miR-331-3p, hsa-miR-27a-3p, hsa-miR-200c-3p, hsa-miR-99b-3p, hsa-miR-6881-5p

microRNA set: actin polymerization or depolymerization
